PLCL1
Homo sapiens, miEAA, NPInter mature

microRNAs (42):
- hsa-miR-1285-3p
- hsa-miR-1302
- hsa-miR-138-1-3p
- hsa-miR-141-3p
- hsa-miR-142-3p
- hsa-miR-146a-3p
- hsa-miR-146b-3p
- hsa-miR-1911-3p
- hsa-miR-192-3p
- hsa-miR-200a-3p
- hsa-miR-200b-3p
- hsa-miR-200c-3p
- hsa-miR-219a-2-3p
- hsa-miR-26a-2-3p
- hsa-miR-26b-3p
- hsa-miR-30d-3p
- hsa-miR-3128
- hsa-miR-3163
- hsa-miR-323b-3p
- hsa-miR-326
- hsa-miR-330-3p
- hsa-miR-331-3p
- hsa-miR-4254
- hsa-miR-4289
- hsa-miR-429
- hsa-miR-4298
- hsa-miR-4302
- hsa-miR-4308
- hsa-miR-4314
- hsa-miR-504-5p
- hsa-miR-568
- hsa-miR-570-3p
- hsa-miR-577
- hsa-miR-593-3p
- hsa-miR-603
- hsa-miR-606
- hsa-miR-624-3p
- hsa-miR-708-3p
- hsa-miR-758-3p
- hsa-miR-767-3p
- hsa-miR-888-3p
- hsa-miR-96-3p
